F-actin capping protein complex
Canis lupus familiaris, Gene Ontology annotations

A heterodimer consisting of alpha and beta subunits that binds to and caps the barbed ends of actin filaments, thereby regulating the polymerization of actin monomers but not severing actin filaments.

Identifier: GO:0008290
Parent terms: is a protein-containing complex; part of actin cytoskeleton
Aspect: cellular component
Evidence codes: IBA biological aspect of ancestor; IEA electronic annotation

Genes annotated directly (5):
- ADD2 (adducin 2): part of, IEA
- CAPZA2 (capping actin protein of muscle Z-line subunit alpha 2): part of, IEA; IBA
- CAPZA3 (capping actin protein of muscle Z-line subunit alpha 3): part of, IEA; IBA
- CAPZB (capping actin protein of muscle Z-line subunit beta): part of, IEA
- LOC612266 (F-actin-capping protein subunit alpha-1-like): part of, IEA; IBA
